Organism: Homo sapiens
Source: Harmonizome dataset GeneRIF Biological Term Annotations
Set type: biological term
Association: gene-biological term associations from literature-supported statements describing functions of genes
Measurement: association by literature curation

Genes (7):
- AKT1 (AKT serine/threonine kinase 1)
- PIK3CB (phosphatidylinositol-4,5-bisphosphate 3-kinase catalytic subunit beta)
- GP6 (glycoprotein VI platelet)
- P2RY12 (purinergic receptor P2Y12)
- RCC1 (regulator of chromosome condensation 1)
- PIK3CA (phosphatidylinositol-4,5-bisphosphate 3-kinase catalytic subunit alpha)
- RAN (RAN, member RAS oncogene family)

Gene list: pi3kbeta
